Gene list: MP:0008076 abnormal CD4-positive T cell differentiation
Species: Mus musculus
Database: Enrichr library MGI Mammalian Phenotype 2017
Set type: genes associated with a phenotype

Genes (25):
- Batf (basic leucine zipper transcription factor, ATF-like)
- Cd1d1 (CD1d1 antigen)
- Cd83 (CD83 antigen)
- Cd8a (CD8 subunit alpha)
- Cd8b1 (CD8 subunit beta 1)
- Ciita (class II transactivator)
- Cish (cytokine inducible SH2-containing protein)
- Clec4n (C-type lectin domain family 4, member n)
- Dock2 (dedicator of cyto-kinesis 2)
- Il21r (interleukin 21 receptor)
- Il27 (interleukin 27)
- Lck (lck proto-oncogene, Src family tyrosine kinase)
- Nckap1l (NCK associated protein 1 like)
- Ptprc (protein tyrosine phosphatase receptor type C)
- Rasgrp1 (RAS guanyl releasing protein 1)
- Rftn1 (raftlin lipid raft linker 1)
- Sash3 (SAM and SH3 domain containing 3)
- Smad3 (SMAD family member 3)
- Stat4 (signal transducer and activator of transcription 4)
- Stat6 (signal transducer and activator of transcription 6)
- Tbx21 (T-box 21)
- Tox (thymocyte selection-associated high mobility group box)
- Vav1 (vav guanine nucleotide exchange factor 1)
- Zbtb7b (zinc finger and BTB domain containing 7B)
- Zfp335 (zinc finger protein 335)
